Organism: Mus musculus
Source: TISSUES (Jensen lab), knowledge channel; confidence from 1 to 5
Aspect: BrendaTissueOBO

Genes annotated directly: confidence 4, UniProtKB-RC (5):
- Afdn (afadin, adherens junction formation factor)
- Ncf4 (neutrophil cytosolic factor 4)
- Ncf1 (neutrophil cytosolic factor 1)
- Cd93 (CD93 antigen)
- Impdh1 (inosine monophosphate dehydrogenase 1)

Further genes annotated to more specific terms (22):
- Ik (IK cytokine)
- Tfr2 (transferrin receptor 2)
- Plxnb2 (plexin B2)
- Ate1 (arginyltransferase 1)
- Ddx19a (DEAD box helicase 19a)
- Epor (erythropoietin receptor)
- Dnmt1 (DNA methyltransferase 1)
- Eif2ak1 (eukaryotic translation initiation factor 2 alpha kinase 1)
- Uhrf2 (ubiquitin-like, containing PHD and RING finger domains 2)
- Cnot9 (CCR4-NOT transcription complex, subunit 9)
- Clcn6 (chloride channel, voltage-sensitive 6)
- Ncf2 (neutrophil cytosolic factor 2)
- Ddx3y (DEAD box helicase 3, Y-linked)
- Ddx3x (DEAD box helicase 3, X-linked)
- Zfpm1 (zinc finger protein, multitype 1)
- Tle6 (transducin-like enhancer of split 6)
- Gpsm1 (G-protein signalling modulator 1 (AGS3-like, C. elegans))
- Afg3l1 (AFG3-like AAA ATPase 1)
- Myd88 (myeloid differentiation primary response gene 88)
- Smarca5 (SNF2 related chromatin remodeling ATPase 5)
- Abcb10 (ATP-binding cassette, sub-family B member 10)
- Ppox (protoporphyrinogen oxidase)

Term: leukemia cell
A cancer cell of the white blood cells. Leukaemias are grouped by how quickly the disease develops (acute or chronic) as well as by the type of blood cell that is affected.
Identifier: BTO:0001271
Parent terms: is a blood cancer cell
Child terms with annotated genes: erythroleukemia cell (16); lymphocytic leukemia cell (2); myeloid leukemia cell (3); myelomonocytic leukemia cell (1)
